Organism: Homo sapiens
Source: miEAA, miRWalk GO mature

microRNAs (160):
hsa-let-7a-5p, hsa-let-7b-5p, hsa-let-7c-5p, hsa-let-7d-5p, hsa-let-7e-5p, hsa-let-7g-5p, hsa-miR-100-5p, hsa-miR-106b-3p, hsa-miR-106b-5p, hsa-miR-107, hsa-miR-10a-5p, hsa-miR-10b-5p, hsa-miR-1180-3p, hsa-miR-1226-3p, hsa-miR-1227-3p, hsa-miR-1229-3p, hsa-miR-1237-3p, hsa-miR-124-3p, hsa-miR-1247-5p, hsa-miR-1250-5p, hsa-miR-125a-5p, hsa-miR-125b-5p, hsa-miR-1260b, hsa-miR-128-3p, hsa-miR-1296-5p,
hsa-miR-1301-3p, hsa-miR-1303, hsa-miR-1307-3p, hsa-miR-130b-5p, hsa-miR-132-3p, hsa-miR-139-5p, hsa-miR-140-3p, hsa-miR-148a-3p, hsa-miR-149-5p, hsa-miR-155-5p, hsa-miR-15b-5p, hsa-miR-16-5p, hsa-miR-17-3p, hsa-miR-17-5p, hsa-miR-181a-5p, hsa-miR-181b-5p, hsa-miR-181d-5p, hsa-miR-182-3p, hsa-miR-182-5p, hsa-miR-183-5p, hsa-miR-185-5p, hsa-miR-186-5p, hsa-miR-18a-3p, hsa-miR-18a-5p, hsa-miR-191-5p,
hsa-miR-1914-5p, hsa-miR-1915-5p, hsa-miR-193a-5p, hsa-miR-193b-3p, hsa-miR-193b-5p, hsa-miR-195-5p, hsa-miR-196a-3p, hsa-miR-196a-5p, hsa-miR-196b-3p, hsa-miR-197-3p, hsa-miR-204-5p, hsa-miR-20a-3p, hsa-miR-20a-5p, hsa-miR-21-5p, hsa-miR-218-5p, hsa-miR-22-3p, hsa-miR-22-5p, hsa-miR-221-3p, hsa-miR-221-5p, hsa-miR-222-3p, hsa-miR-23a-3p, hsa-miR-23b-3p, hsa-miR-24-3p, hsa-miR-25-3p, hsa-miR-25-5p,
hsa-miR-26a-5p, hsa-miR-26b-5p, hsa-miR-27a-3p, hsa-miR-27b-3p, hsa-miR-28-5p, hsa-miR-296-3p, hsa-miR-29a-3p, hsa-miR-29b-3p, hsa-miR-301a-3p, hsa-miR-30a-3p, hsa-miR-30a-5p, hsa-miR-30b-5p, hsa-miR-30c-5p, hsa-miR-30d-5p, hsa-miR-30e-3p, hsa-miR-30e-5p, hsa-miR-31-5p, hsa-miR-3176, hsa-miR-3188, hsa-miR-32-5p, hsa-miR-3200-3p, hsa-miR-320a-3p, hsa-miR-320b, hsa-miR-324-3p, hsa-miR-324-5p,
hsa-miR-328-3p, hsa-miR-330-3p, hsa-miR-330-5p, hsa-miR-331-3p, hsa-miR-339-3p, hsa-miR-339-5p, hsa-miR-33a-5p, hsa-miR-340-3p, hsa-miR-342-3p, hsa-miR-346, hsa-miR-34a-5p, hsa-miR-3605-3p, hsa-miR-361-3p, hsa-miR-361-5p, hsa-miR-3615, hsa-miR-378a-3p, hsa-miR-378c, hsa-miR-3943, hsa-miR-421, hsa-miR-422a, hsa-miR-423-3p, hsa-miR-423-5p, hsa-miR-425-5p, hsa-miR-454-3p, hsa-miR-455-3p,
hsa-miR-484, hsa-miR-497-5p, hsa-miR-501-5p, hsa-miR-502-3p, hsa-miR-503-5p, hsa-miR-504-5p, hsa-miR-505-3p, hsa-miR-505-5p, hsa-miR-576-5p, hsa-miR-589-3p, hsa-miR-615-3p, hsa-miR-636, hsa-miR-652-3p, hsa-miR-671-5p, hsa-miR-7-5p, hsa-miR-744-5p, hsa-miR-760, hsa-miR-766-3p, hsa-miR-769-3p, hsa-miR-769-5p, hsa-miR-877-3p, hsa-miR-877-5p, hsa-miR-9-5p, hsa-miR-92a-1-5p, hsa-miR-92a-3p,
hsa-miR-92b-3p, hsa-miR-93-3p, hsa-miR-93-5p, hsa-miR-935, hsa-miR-940, hsa-miR-941, hsa-miR-96-5p, hsa-miR-99a-5p, hsa-miR-99b-3p, hsa-miR-99b-5p

microRNA set: GO0006414 translational elongation
